Cell type: Mesenchymal cell, Breast
Species: Mus musculus
Database: CellMarker 2.0
Cell Ontology: CL:0008019
Papers: Differential Contributions of Pre- and Post-EMT Tumor Cells in Breast Cancer Metastasis. Cancer research 2019 (PMID 31704888)
Tissue: Breast
Condition: normal

Marker genes (5):
- Fn1 (fibronectin 1): experiment (PMID 31704888)
- S100a4 (S100 calcium binding protein A4): experiment (PMID 31704888)
- Snai1 (snail family zinc finger 1): reported as Snail; experiment (PMID 31704888)
- Vim (vimentin): experiment (PMID 31704888)
- Zeb1 (zinc finger E-box binding homeobox 1): experiment (PMID 31704888)
